# Single cell expression cluster 13: Syncytiotrophoblasts - Placental remodeling & endocrine func.

Organism: Homo sapiens
Source: Human Protein Atlas

Genes (65):
- ABHD12 (abhydrolase domain containing 12, lysophospholipase)
- ADM (adrenomedullin)
- ANXA4 (annexin A4)
- BAD (BCL2 associated agonist of cell death)
- BPGM (bisphosphoglycerate mutase)
- CAPN6 (calpain 6)
- CCSAP (centriole, cilia and spindle associated protein)
- CD164 (CD164 molecule)
- CGB2 (chorionic gonadotropin subunit beta 2)
- CGB3 (chorionic gonadotropin subunit beta 3)
- CGB5 (chorionic gonadotropin subunit beta 5)
- CGB7 (chorionic gonadotropin subunit beta 7)
- CGB8 (chorionic gonadotropin subunit beta 8)
- CHPF (chondroitin polymerizing factor)
- CLIC3 (CLIC family member 3)
- CRH (corticotropin releasing hormone)
- CSH1 (chorionic somatomammotropin hormone 1)
- CSH2 (chorionic somatomammotropin hormone 2)
- CSHL1 (chorionic somatomammotropin hormone like 1)
- CYB5R1 (cytochrome b5 reductase 1)
- CYP11A1 (cytochrome P450 family 11 subfamily A member 1)
- EBI3 (Epstein-Barr virus induced 3)
- FAM120AOS (family with sequence similarity 120 member A opposite strand)
- FNTA (farnesyltransferase, CAAX box, subunit alpha)
- GATA3 (GATA binding protein 3)
- GBA1 (glucosylceramidase beta 1)
- GDF15 (growth differentiation factor 15)
- GH2 (growth hormone 2)
- HACL2 (2-hydroxyacyl-CoA lyase 2)
- HES2 (hes family bHLH transcription factor 2)
- HMG20B (high mobility group 20B)
- HMGB3 (high mobility group box 3)
- HSD17B1 (hydroxysteroid 17-beta dehydrogenase 1)
- HSD3B1 (hydroxy-delta-5-steroid dehydrogenase, 3 beta- and steroid delta-isomerase 1)
- INHA (inhibin subunit alpha)
- JPT2 (Jupiter microtubule associated homolog 2)
- KISS1 (KiSS-1 metastasis suppressor)
- KRT18 (keratin 18)
- LEP (leptin)
- LGALS14 (galectin 14)
- MRGPRX1 (MAS related GPR family member X1)
- ODAPH (odontogenesis associated phosphoprotein)
- OR5H1 (olfactory receptor family 5 subfamily H member 1)
- PGRMC2 (progesterone receptor membrane component 2)
- PLIN2 (perilipin 2)
- PRSS8 (serine protease 8)
- PSG1 (pregnancy specific beta-1-glycoprotein 1)
- PSG11 (pregnancy specific beta-1-glycoprotein 11)
- PSG2 (pregnancy specific beta-1-glycoprotein 2)
- PSG3 (pregnancy specific beta-1-glycoprotein 3)
- PSG4 (pregnancy specific beta-1-glycoprotein 4)
- PSG5 (pregnancy specific beta-1-glycoprotein 5)
- PSG6 (pregnancy specific beta-1-glycoprotein 6)
- PSG7 (pregnancy specific beta-1-glycoprotein 7)
- PSG8 (pregnancy specific beta-1-glycoprotein 8)
- PSG9 (pregnancy specific beta-1-glycoprotein 9)
- PWWP2B (PWWP domain containing 2B)
- SLC3A2 (solute carrier family 3 member 2)
- SLC5A6 (solute carrier family 5 member 6)
- SYDE1 (synapse defective Rho GTPase activating protein 1)
- TCL1B (TCL1 family AKT coactivator B)
- TFPI2 (tissue factor pathway inhibitor 2)
- TINCR (TINCR ubiquitin domain containing)
- YIPF6 (Yip1 domain family member 6)
- ZNF626 (zinc finger protein 626)
